Organism: Mus musculus
Source: Mouse Genome Informatics, Mammalian Phenotype annotations of single-gene genotypes

Genes whose perturbation gives this phenotype (2):
- Rora (RAR-related orphan receptor alpha): Rora<tm1Mba>/Rora<tm1Mba> PMID:9520475
- Edar (ectodysplasin-A receptor): Edar<dl>/Edar<dl> PMID:892445; Edar<dl-J>/Edar<dl-J> PMID:892445

Phenotype: absent duvet hair
absence of the of the fine under hair of the coat
Identifier: MP:0000408
Synonyms: absence of duvet hair
Parent terms: is a abnormal duvet hair morphology
